# Increased muscle lipid content

Organism: Homo sapiens
Source: Human Phenotype Ontology gene annotations

An abnormal accumulation of lipids in skeletal muscle.

Genes with this phenotype in their diseases (18):
- ACTA1 (actin alpha 1, skeletal muscle): Childhood-onset nemaline myopathy (ORPHA:171439, frequent)
- COL12A1 (collagen type XII alpha 1 chain): Bethlem muscular dystrophy (ORPHA:610, frequent)
- COL6A1 (collagen type VI alpha 1 chain): Bethlem muscular dystrophy (ORPHA:610, frequent)
- COL6A2 (collagen type VI alpha 2 chain): Bethlem muscular dystrophy (ORPHA:610, frequent)
- COL6A3 (collagen type VI alpha 3 chain): Bethlem muscular dystrophy (ORPHA:610, frequent)
- CPT2 (carnitine palmitoyltransferase 2): carnitine palmitoyl transferase II deficiency, neonatal form (OMIM:608836); Carnitine palmitoyl transferase II deficiency, myopathic form (ORPHA:228302, occasional)
- KBTBD13 (kelch repeat and BTB domain containing 13): Childhood-onset nemaline myopathy (ORPHA:171439, frequent)
- KLHL41 (kelch like family member 41): Childhood-onset nemaline myopathy (ORPHA:171439, frequent)
- MT-TE (mitochondrially encoded tRNA glutamic acid): Mitochondrial myopathy with reversible cytochrome C oxidase deficiency (ORPHA:254864, very frequent)
- MYH7 (myosin heavy chain 7): Classic multiminicore myopathy (ORPHA:324604, frequent)
- MYPN (myopalladin): Childhood-onset nemaline myopathy (ORPHA:171439, frequent)
- NEB (nebulin): Childhood-onset nemaline myopathy (ORPHA:171439, frequent)
- PNPLA2 (patatin like domain 2, triacylglycerol lipase): Primary triglyceride deposit cardiomyovasculopathy (ORPHA:565612, very frequent); neutral lipid storage myopathy (OMIM:610717, 3/3)
- SELENON (selenoprotein N): Classic multiminicore myopathy (ORPHA:324604, frequent)
- TPM2 (tropomyosin 2): Childhood-onset nemaline myopathy (ORPHA:171439, frequent)
- TPM3 (tropomyosin 3): Childhood-onset nemaline myopathy (ORPHA:171439, frequent)
- TRMU (tRNA mitochondrial 2-thiouridylase): Mitochondrial myopathy with reversible cytochrome C oxidase deficiency (ORPHA:254864, very frequent)
- TTN (titin): Classic multiminicore myopathy (ORPHA:324604, frequent); Tibial muscular dystrophy (ORPHA:609, frequent)

Further genes annotated to more specific terms (29):
MT-TS1, GABRA3, COQ8A, SURF1, KCNE3, NDUFS4, COX10, STAC3, MIPEP, CACNA1S, AFG3L2, MT-TN, TACO1, COX15, MSTO1, SUCLG1, SCO2, COX6B1, KCNJ18, FASTKD2, SCN4A, COX6A2, COXFA4, HMGCR, SDHA,
CHCHD10, ABHD5, ISCU, SCO1

Identifier: HP:0009058
Synonyms: Fat accumulation in muscle fibers; Fat accumulation in muscle fibres; Fat deposits in muscle fibers; Fat deposits in muscle fibres; Lipid accumulation in skeletal muscle; Muscle lipidosis
Parent terms: is a Abnormal muscle tissue metabolite concentration
Child terms with annotated genes: Increased intramyocellular lipid droplets (30)
